# Rab3ip

Organism: Mus musculus
Source: miEAA, miRTarBase mature

microRNAs (2):
- mmu-miR-329-3p
- mmu-miR-362-3p
